MSpapppp
Caenorhabditis elegans, Alliance of Genome Resources curated wild-type expression

embryonic cell

Identifier: WBbt:0006591
Parent terms: is a embryonic cell

Genes expressed here (2):
- egl-18 (Putative transcription factor egl-18): (Nematoda Life Stage, in situ reporter) PMID:11532911
- elt-6 (Transcription factor elt-6): (Nematoda Life Stage, in situ reporter) PMID:11532911
